# Beta thalassemia trait

Organism: Homo sapiens
Source: Enrichr library DisGeNET
Set type: genes associated with a disease
Resource: https://www.disgenet.org

Genes (25):
ACACA, AICDA, ANGPTL4, BCL11A, BCL2A1, CETP, CYGB, HAMP, HBA1, HBA2, HBB, HBG1, HBG2, HFE, LPL, NOS1, PMCH, PNPLA3, PON1, RN7SL263P, SEA, SEC23B, TFR2, TM6SF2, TMPRSS6
